GO term: spliceosome-depend formation of circular RNA
Species: Xenopus laevis
Database: Gene Ontology annotations
Description: Formation of circular RNAs (circRNAs) by back-splicing circularization of pre-mRNAs in a spliceosome-dependent process.
Identifier: GO:0160091
Parent terms: is a mRNA splicing, via spliceosome
Aspect: biological process
Evidence codes: ISS sequence or structural similarity

Genes annotated directly: acts upstream of or within, ISS (4):
ilf3.S, ilf3.L, qki.L, qki.S
